GO term: citrate metabolic process
Species: Danio rerio
Database: Gene Ontology annotations
Description: The chemical reactions and pathways involving citrate, 2-hydroxy-1,2,3-propanetricarboxylate. Citrate is widely distributed in nature and is an important intermediate in the TCA cycle and the glyoxylate cycle.
Identifier: GO:0006101
Synonyms: citrate metabolism
Parent terms: is a tricarboxylic acid metabolic process
Aspect: biological process
Evidence codes: IEA electronic annotation

Genes annotated directly (3):
- aclya (ATP citrate lyase a): involved in, IEA
- aclyb (ATP citrate lyase b): involved in, IEA
- cs (citrate synthase): involved in, IEA
